# sister chromatid cohesion

Organism: Gallus gallus
Source: Gene Ontology annotations
Aspect: biological process
Evidence codes: IBA biological aspect of ancestor; IEA electronic annotation; ISS sequence or structural similarity

The cell cycle process in which the sister chromatids of a replicated chromosome become tethered to each other.

Genes annotated directly (6):
- MCMBP (minichromosome maintenance complex binding protein): involved in, IEA; ISS
- RAD21 (RAD21 cohesin complex component): involved in, IEA; IBA
- RAD21L1 (RAD21 cohesin complex component like 1): involved in, IEA; IBA
- SMC1B (structural maintenance of chromosomes 1B): involved in, IEA; IBA
- STAG2 (stromal antigen 2): involved in, IBA; IEA
- STAG3 (stromal antigen 3): involved in, IBA; IEA

Genes annotated directly: involved in, IEA (7):
- FBXW7 (F-box and WD repeat domain containing 7)
- SMC3 (structural maintenance of chromosomes 3)
- STAG1 (stromal antigen 1)
- PHB2 (prohibitin 2)
- MRE11 (MRE11 homolog, double strand break repair nuclease)
- REC8 (REC8 meiotic recombination protein)
- DDX11 (DEAD/H-box helicase 11)

Further genes annotated to more specific terms (23):
CHTF8 ESCO1 RB1 BUB1B SGO1 ESCO2 MAU2 HORMAD2 HDAC8 LOC424111 GSG2 PPP2R5D PDS5A PDS5B BUB1 SGO2 NIPBL DSCC1 HORMAD1 MEIKIN NAA50 POGZ NIPBLZ

Identifier: GO:0007062
Synonyms: cohesion-mediated DNA tethering
Parent terms: is a cell cycle process; is a chromosome organization
Child terms with annotated genes: mitotic sister chromatid cohesion (18); establishment of sister chromatid cohesion (4); maintenance of sister chromatid cohesion (2); meiotic sister chromatid cohesion (9); centromeric sister chromatid cohesion (7)
